Gene list: PMC9928866-Table1.DOCX-10-FOXA2 FOXA2
Species: Homo sapiens
Database: Enrichr library Rummagene transcription factors
Study: PMC9928866
Set type: gene sets mined from supplementary tables of open-access papers
Resource: https://rummagene.com/

Genes (11):
ATF6, GATA2, GLI2, HNF4A, LEF1, REST, SOX10, TBP, TEAD1, YY1, ZNF354C
